Organism: Homo sapiens
Source: Human Phenotype Ontology gene annotations

Genes with this phenotype in their diseases (16):
- ACTA1 (actin alpha 1, skeletal muscle): Severe congenital nemaline myopathy (ORPHA:171430, occasional)
- ANGPT1 (angiopoietin 1): angioedema, hereditary, 5 (OMIM:619361)
- EPHB4 (EPH receptor B4): Meige disease (ORPHA:90186, occasional)
- GJC2 (gap junction protein gamma 2): GJC2-related late-onset primary lymphedema (ORPHA:568051, occasional)
- HS3ST6 (heparan sulfate-glucosamine 3-sulfotransferase 6): angioedema, hereditary, 8 (OMIM:619367)
- KLHL40 (kelch like family member 40): Severe congenital nemaline myopathy (ORPHA:171430, occasional)
- KLHL41 (kelch like family member 41): Severe congenital nemaline myopathy (ORPHA:171430, occasional)
- KNG1 (kininogen 1): angioedema, hereditary, 6 (OMIM:619363, 2/6)
- LMOD3 (leiomodin 3): Severe congenital nemaline myopathy (ORPHA:171430, occasional)
- NEB (nebulin): Severe congenital nemaline myopathy (ORPHA:171430, occasional)
- PLAA (phospholipase A2 activating protein): PLAA-associated neurodevelopmental disorder (ORPHA:521426, frequent); neurodevelopmental disorder with progressive microcephaly, spasticity, and brain anomalies (OMIM:617527, 2/7)
- RBM8A (RNA binding motif protein 8A): thrombocytopenia-absent radius syndrome (OMIM:274000, 1/26)
- RNF13 (ring finger protein 13): RNF13-related severe early-onset epileptic encephalopathy (ORPHA:544503, occasional)
- SERPING1 (serpin family G member 1): Hereditary angioedema type 1 (ORPHA:100050, very frequent)
- TGM1 (transglutaminase 1): Acral self-healing collodion baby (ORPHA:281127, very frequent)
- ZNHIT3 (zinc finger HIT-type containing 3): PEHO syndrome (OMIM:260565)

Phenotype: Edema of the dorsum of hands
An abnormal accumulation of fluid beneath the skin on the back of the hands.
Identifier: HP:0007514
Synonyms: Edema of dorsum of hands; Oedema of dorsum of hands; Oedema of the dorsum of hands
Parent terms: is a Edema
